Organism: Homo sapiens
Source: RegNetwork

Targets (6):
CDK7, GTF2H5, GTF2H1, ERCC8, ERCC2, ERCC3

Regulator: GTF2H2 (general transcription factor IIH subunit 2)
